Organism: Xenopus tropicalis
Source: Gene Ontology annotations
Aspect: biological process
Evidence codes: IBA biological aspect of ancestor; ISS sequence or structural similarity

Genes annotated directly (1):
- tesc (tescalcin): acts upstream of or within, ISS | involved in, IBA

GO term: positive regulation of granulocyte differentiation
Any process that activates or increases the frequency, rate or extent of granulocyte differentiation.
Identifier: GO:0030854
Synonyms: up regulation of granulocyte differentiation; up-regulation of granulocyte differentiation; upregulation of granulocyte differentiation
Parent terms: is a positive regulation of myeloid leukocyte differentiation; is a regulation of granulocyte differentiation
Regulates: positively regulates granulocyte differentiation
